Set: Increased Circulating Serum Albumin Level MP:0002965
Species: Mus musculus
Database: Enrichr library MGI Mammalian Phenotype Level 4 2024
Set type: genes associated with a phenotype
Resource: http://www.informatics.jax.org/

Genes (72):
Acp6, Agtrap, Aqp3, Arhgef2, Atg16l1, Atg7, Atp5mg, Bloc1s6, Bscl2, C1d, Ccdc92, Cidea, Clcn1, Cln8, Clpp, Cth, Cyp19a1, Dcun1d5, Dmd, Dsg1a, Duox2, Duoxa2, Ebf1, Eftud2, Eif2ak2,
Exoc3l2, F2, Fas, Ferry3, Fgf2, Flnb, Gfi1b, Ghr, Gria1, Gstm3, Gtf2a1l, Hint2, Hipk4, Ibtk, Ift43, Itga1, Itsn1, Kcnh6, Kctd1, Kdm4c, Kiss1r, Lepr, Lsm8, Ltk, Mcf2l,
Ndfip2, Nr0b1, Nrgn, Nsg2, Pitpnc1, Pllp, Rexo2, Rras, Rsad2, Selenbp1, Senp3, Sh3rf3, Sirt4, Slc15a3, Smc6, Sst, Syt17, Ubac1, Vps37b, Zc3h4, Zcchc3, Zfp579
